Gene list: PMC7158350 F9
Species: Homo sapiens
Database: Enrichr library PFOCR Pathways 2023
Study: PMC7158350
Set type: genes read from a pathway figure of a published paper
Resource: https://pfocr.wikipathways.org/

Genes (22):
DDX41, DHX33, TRAF3, DHX36, TRAF5, DDX24, TLR9, DDX46, TLR3, MYD88, DHX15, FADD, DHX9, MAVS, IRF3, DDX21, TRAF6, TRIM21, TRAF2, IRF7, BTK, DDX60
